Set: RNA Polymerase III Transcription Termination
Species: Homo sapiens
Database: Harmonizome dataset Reactome Pathways 2024
Link: https://reactome.org/PathwayBrowser/#/R-HSA-73980
Set type: pathway
Association: protein-pathway associations from curated pathways
Measurement: association by literature curation

Genes (23):
CRCP, POLR3K, POLR2H, POLR2K, NFIB, NFIA, POLR3C, POLR3G, SSB, NFIX, POLR3H, POLR3A, POLR3B, POLR3E, POLR1C, POLR3GL, NFIC, POLR1D, POLR2L, POLR2F, POLR3D, POLR3F, POLR2E
